# hemoglobin H disease

Organism: Homo sapiens
Source: Alliance of Genome Resources disease annotations
Evidence codes: IAGP association of genotype and phenotype

An alpha thalassemia that has material basis in contiguous gene deletion of the hemoglobin alpha-1 (HBA1) and alpha-2 (HBA2) genes on one chromosome 16, and a defect, deletional or nondeletional, in either HBA1 or HBA2 on the other.

Associated genes (2):
- HBA2 (hemoglobin subunit alpha 2): implicated, IAGP
- HBA1 (hemoglobin subunit alpha 1): implicated, IAGP

Identifier: DOID:0110031
Synonyms: alpha thalassemia, haemoglobin H type; alpha thalassemia, hemoglobin H type; alpha-thalassemia intermedia; haemoglobin H disease; haemoglobin H disease, deletional; HBH
Parent terms: is a alpha thalassemia
